terpenoid biosynthetic pathway
Homo sapiens, Rat Genome Database Pathway Ontology annotations

Those metabolic reactions involved in the synthesis of terpenoids. The terpenoids, sometimes referred to as isoprenoids, are a class of naturally-occurring chemicals. Terpenoids are derived from five-carbon isoprene units and are assembled and modified in manifold ways. They are classified according to the number of isoprene units. The mevalonate pathway and the non-mevalonate MEP/DOXP pathway are the two biosynthetic routes. The first can branch into non-sterol and sterol-producing compounds. The second is only found in plants.

Identifier: PW:0000184
Parent terms: is a terpene and terpenoid biosynthetic pathway
Child terms with annotated genes: monoterpenoid biosynthetic pathway (24)
Evidence codes: IEA electronic annotation

Genes annotated directly: IEA from KEGG (15):
ACAT1, ACAT2, DHDDS, FDPS, GGPS1, HMGCR, HMGCS1, HMGCS2, IDI1, IDI2, MVD, MVK, PDSS1, PDSS2, PMVK

Further genes annotated to more specific terms (24):
- NT5C (5', 3'-nucleotidase, cytosolic)
- NUDT12 (nudix hydrolase 12)
- NMNAT3 (nicotinamide nucleotide adenylyltransferase 3)
- NNMT (nicotinamide N-methyltransferase)
- BST1 (bone marrow stromal cell antigen 1)
- NMNAT1 (nicotinamide nucleotide adenylyltransferase 1)
- NT5C1B (5'-nucleotidase, cytosolic IB)
- NNT (nicotinamide nucleotide transhydrogenase)
- NADSYN1 (NAD synthetase 1)
- NAMPT (nicotinamide phosphoribosyltransferase)
- NMNAT2 (nicotinamide nucleotide adenylyltransferase 2)
- NAPRT (nicotinate phosphoribosyltransferase)
- CD38 (CD38 molecule)
- ENPP3 (ectonucleotide pyrophosphatase/phosphodiesterase 3)
- QPRT (quinolinate phosphoribosyltransferase)
- ENPP1 (ectonucleotide pyrophosphatase/phosphodiesterase 1)
- NT5M (5',3'-nucleotidase, mitochondrial)
- NT5E (5'-nucleotidase ecto)
- NT5C3A (5'-nucleotidase, cytosolic IIIA)
- PNP (purine nucleoside phosphorylase)
- AOX1 (aldehyde oxidase 1)
- NADK (NAD kinase)
- NT5C2 (5'-nucleotidase, cytosolic II)
- NT5C1A (5'-nucleotidase, cytosolic IA)
